positive regulation of TORC1 signaling (GO:1904263)
Drosophila melanogaster, FlyEnrichr library GO Biological Process 2018

Set type: genes annotated to a Gene Ontology biological process

Genes (20):
- InR (Insulin-like receptor)
- Akt (Akt kinase)
- RagA-B (Ras-related GTP binding A/B)
- Nup44A (Nucleoporin at 44A)
- RagC-D (Ras-related GTP binding C/D)
- E2f1 (E2F transcription factor 1)
- Cdk4 (Cyclin-dependent kinase 4)
- smo (smoothened)
- wcy (wacky)
- Lamtor1 (Late endosomal/lysosomal adaptor, MAPK and MTOR activator 1)
- CycD (Cyclin D)
- Pi3K92E (Phosphatidylinositol 3-kinase 92E)
- ci (cubitus interruptus)
- Sec13 (Secretory 13)
- melt (melted)
- mio (missing oocyte)
- Wdr24 (WD repeat domain 24)
- Rheb (Ras homolog enriched in brain)
- Lamtor5 (Late endosomal/lysosomal adaptor, MAPK and MTOR activator 5)
- hppy (happyhour)
